GO term: G1 to G0 transition
Species: Saccharomyces cerevisiae S288C
Database: Gene Ontology annotations
Description: A cell cycle arrest process that results in arrest during G1 phase, whereupon the cell enters a specialized resting state known as G0 or quiescence.
Identifier: GO:0070314
Synonyms: establishment of cell quiescence; G1/G0 transition
Parent terms: is a cell cycle process
Aspect: biological process
Evidence codes: IMP mutant phenotype

Genes annotated directly (4):
- TPK3 (cAMP-dependent protein kinase catalytic subunit TPK3): involved in, IMP PMID:22899713
- DOA1 (Doa1p): involved in, IMP PMID:12399380
- XBP1 (Xbp1p): involved in, IMP PMID:24204289
- TPK2 (cAMP-dependent protein kinase catalytic subunit TPK2): involved in, IMP PMID:22899713
